Organism: Rattus norvegicus
Source: Gene Ontology annotations
Aspect: biological process
Evidence codes: IEA electronic annotation; ISO sequence orthology

Genes annotated directly (4):
- Adra1a (adrenoceptor alpha 1A): acts upstream of or within, ISO
- Adra1b (adrenoceptor alpha 1B): acts upstream of or within, ISO
- Adrb1 (adrenoceptor beta 1): acts upstream of or within, ISO | involved in, IEA
- Adrb2 (adrenoceptor beta 2): involved in, IEA

GO term: positive regulation of the force of heart contraction by epinephrine-norepinephrine
Any process that increases the force with which the cardiac muscles of the heart pump blood through the circulatory system as a result of the presence of epinephrine or norepinephrine in the bloodstream or released from the nerve endings.
Identifier: GO:0001997
Synonyms: increased force of heart contraction by adrenaline-noradrenaline; increased force of heart contraction by epinephrine-norepinephrine; increased strength of cardiac contraction by epinephrine-norepinephrine
Parent terms: is a positive regulation of the force of heart contraction by chemical signal; part of positive regulation of blood pressure by epinephrine-norepinephrine
Child terms with annotated genes: positive regulation of the force of heart contraction by epinephrine (1); positive regulation of the force of heart contraction by norepinephrine (1)
